Organism: Homo sapiens
Source: TISSUES (Jensen lab), knowledge channel; confidence from 1 to 5
Aspect: BrendaTissueOBO

Genes annotated directly: confidence 4, UniProtKB-RC (702):
WRN, PTGR2, A8K0M9_HUMAN, UTP3, PPP6C, HOXB6, ZNF264, POP4, TUT4, DNAJB4, EEF1D, ELOB, DENND4C, FKBP4, SENP7, DDX52, CAND2, FJX1, EMD, PARP1, PER1, ATE1, ABLIM1, POLR2J, ATAD5,
UTP25, PSME1, TBL1XR1, CAND1, FOXK2, TRIM6, PHYHD1, FPGT-TNNI3K, CNOT4, FAM76B, NBN, METTL3, MCM10, ARHGEF12, SETX, THAP4, U2AF1, MED1, NUFIP2, MAGED2, LATS1, SPEN, PSMD4, CREB1, RTKN2,
RAPGEF2, POLE4, TXNDC11, BAZ2A, ZRANB2, SIMC1, RFC3, WTAP, RBM14, TDRD3, POLDIP3, UIMC1, LARP1, PSMB4, CACHD1, PGAP1, ABCB9, ZBTB10, MAP1A, TMEM161B, PPFIA1, PTPRB, KDM2A, UCHL3, FYCO1,
FKBP5, DCTN2, TIGAR, CENPF, TAF1C, HSPB1, PSMC4, TRPC4, SLC4A1AP, COBLL1, EEF1A1, SCML2, EIF4EBP1, PARD3, RIMBP2, TOPBP1, BBS12, YAP1, PBX2, ZNF805, CEP97, AMOT, KRI1, ZDHHC20, PSMB1,
SRRM2, TNNI3K, TOR1AIP1, CCT5, PAGR1, PTPN14, INTS3, APOL2, SMARCA2, KANSL1, OBI1, LAMTOR5, HP1BP3, MBNL3, KIF20B, AAGAB, SMARCB1, PPP1R12C, DHX9, ADNP, AFDN, CLSPN, ISY1-RAB43, NSMCE4A, SSBP1,
SLC12A4, XRCC3, CIAO2B, ZFYVE26, ITGAE, CNOT1, CDC73, PPTC7, RGS12, SEC61B, LSR, KIF2C, XRN1, SMARCA4, PEG3, UBQLN1, CD46, HNRNPF, UCHL5, UBN2, ZNF318, RIF1, EDC4, STMN1, SPICE1,
BOD1L1, LPCAT2, VIRMA, SH2D3A, STUB1, TCEAL3, MOV10, PHF21A, ADD2, SMG1, SPIN1, USP53, NECTIN3, AASDHPPT, PHF6, PTGES3, DDX56, NTRK1, GRAMD1C, YPEL1, HERC5, SARDH, EPS15, WWC2, CCAR1,
ZC3H4, TVP23B, OXSR1, PHF3, CABIN1, UBE3A, RAB18, TRMT6, RAD23B, ZC3H13, EMP1, ZBTB40, GDNF, WRAP53, TRIM2, MMS22L, ETAA1, SGPP1, ATP2B4, ZSCAN22, UMODL1, ZNF638, PSMB6, SYNCRIP, RBM14-RBM4,
POLR2C, ZBTB33, LRFN1, ZKSCAN4, WT1, TMEM192, DNAJC7, SNAPC3, TAF15, MIPOL1, PELP1, PPM1G, PSMA4, ADRM1, FREM2, ZCCHC8, GAPVD1, SVIL, KNOP1, ADAR, SUN2, NUP107, MEN1, BRCA1, NFATC3,
BCL7A, THOC5, TRIM34, APPL1, PSMD10, RBM10, BUB1, PSME4, BCL2L11, DNAJB14, ATP6V0A2, MSH2, HNRNPUL1, MRTFA, EFTUD2, EHMT1, MECOM, ZNF12, PSMD1, KIF11, RSF1, MANEA, USP28, PABPC4L, PSMD14,
SLC8A1, ELL, THRAP3, UBA3, ZNF608, PNKD, CEP170, YIPF3, SPDL1, SART3, SEPTIN11, PHACTR3, UBR1, PSMD12, CHEK1, MSH6, ARMCX4, ADRB2, RPA1, NONO, MCM6, SLC9A1, PXN, MAP4, TCF19,
UBQLN4, TERF2IP, ZNRD2, PRPSAP2, LUC7L3, EOGT, FOXJ2, PALM3, COPE, ZBTB44, SCAF11, CLTC, HELB, EEF1B2, RNF167, PAAF1, SUMF2, CFLAR, ZNF335, SNIP1, ARMC6, CNOT12, RANBP9, NEIL2, CRTC1,
PSMA1, TOM1L1, USP10, SART1, NLE1, MBLAC2, SINHCAF, TNFSF12, TIPRL, RBBP6, HPS5, KCTD12, ZC3H11A, CTBP1, B4GALT4, SUFU, NCOA1, SEPTIN6, RAD23A, ENAH, NASP, USP1, RNF19A, ATM, HUWE1,
WDHD1, ZNF592, RIPK4, NPHP3, HNRNPC, FBXW7, FANCD2, MED13L, FANCI, PSMB5, MATN4, TTF1, NUMA1, BPTF, PSMC2, PSME2, POP1, TCF12, TRIM32, DCK, HSP90AB1, TBCB, PSMD8, GIGYF2, HSPA4L,
CENPT, TRPC3, SMC1A, PLAGL2, SNRNP27, RAD52, CDC5L, ISY1, RIPPLY3, HSPA8, TUBA1B, PGRMC1, PALB2, PHC2, NAGA, ARID1A, TAF11, SEM1, KAT7, PHPT1, CPNE8, ZKSCAN1, LPAR3, FUBP3, GTF2H5,
NCOA7, MCM2, CCP110, PCP4, VPS13D, TUT7, RALGAPA1, PKP2, ZNF621, PSME3, SLC30A7, RO60, CHD7, NACA2, USP9X, NHS, NUCKS1, PSMC6, SESN1, CAAP1, CLNS1A, TP53BP1, FNDC3A, EXO1, POLE,
SF3B5, RANBP3, ORC6, PDPK1, H2AX, PSMA2, KCND1, INPP5E, HSPA4, PPIG, MEAF6, POLD3, PSIP1, PSMB3, GINS2, LRRFIP2, ZBTB41, ACTR3C, DCPH1, DAZAP1, GPS1, DOCK11, SHPK, MLLT10, WDR72,
PTBP3, SERGEF, NOSIP, PSMC5, NCOA5, DNAJB6, ZMYM4, PRKDC, ELF1, GPN1, TIPIN, BRCA2, ZFHX3, COPS3, KDM7A, RBM34, ANKS6, CTSC, C1QBP, SEC13, METTL18, ZBTB18, ANKRD26, FANCA, PSMA7,
UBXN7, AHDC1, TERT, TRAF3IP2, SCFD1, DKK1, ABL2, KIF22, HMGA1, KMT2D, VPS4B, STARD9, BMAL2, AFF4, CLASP2, VCP, RRM2, GTF3C1, ZNF772, LRRC41, DOCK7, CHD4, PSPC1, USP34, NSL1,
LARP4B, ARHGAP6, BRCC3, KCTD2, ZCRB1, ARIH2, ZNF280C, ATRX, CDKN1B, RBM6, KHSRP, PSMA5, ARHGAP35, DDX6, CRYZ, CCNC, ITPA, CGGBP1, AKAP12, CD2BP2, TACC1, CHTF18, PLAGL1, GPRC5C, ZC3H14,
NOX4, PSMD3, RNF138, ZNF830, PSMC3, SARS1, PHLDB2, CBR3, NIN, CRBN, DCP2, XPA, USF1, PTPN3, SIX4, NRK, CARD19, SFSWAP, ESRRG, UBXN4, AKAP9, HK1, PSMA3, DFFA, PSMD2,
SSH3, INA, RBM15, CCN4, SRCAP, TFEC, MARCKSL1, PSMD6, DHX29, HIGD1A, TMUB2, CNOT2, UPF1, PHC3, YAF2, TENM4, EDA2R, SMARCA5, DDX17, UBE3C, PPP1CC, PKHD1, SDE2, MIER3, ZNF281,
DNAH7, ADSL, TPI1, PIDD1, ROCK1, RAF1, SPAG5, OCLN, PACS1, PSMC1, AUNIP, SCAF8, SMC3, BIRC7, SUGP2, PSMB2, NKAP, ZBTB14, PJA2, KANK2, ILF2, ZMYND11, NUBP2, KLHL8, BID,
KLHL42, SRRT, ARHGEF10L, AKT3, NPHP1, ZNF24, EYA3, NLGN4Y, PDS5B, PCDH12, RIMS4, LSM14A, PPP2R5D, TBX2, RALY, RIC8A, TP53, PNN, SF3B2, TCOF1, XPC, RIMS3, POLE3, UTP14A, KDM3A,
PDCL, PRDM10, RFC1, PUS10, DHPS, POLR3E, NOX3, CD19, PRPF8, ICE2, ZBTB2, NCSTN, DNAJB11, MAP2K7, OSBPL6, POLR1G, PSMD7, GGA1, LIG1, KAT6A, NCAPH2, PSMD11, CSTF2, UBAP2L, TRIM28,
Q2LD45_HUMAN, MAPKAP1, ZC3H8, PYCR1, MAD1L1, LRBA, SLC38A9, PCMTD1, ZBTB21, NIPAL1, MYSM1, DBF4, TET2, SAAL1, GABARAPL2, FZD10, FREM1, MID1, CREBBP, TPR, ZFC3H1, TSC22D3, TOP2B, ZFPM1, ORC3,
ARID5B, PLEC, GGT5, RAD50, MED17, SLIT2, MYH10, IQGAP3, HEATR1, SLITRK6, AEBP2, SMARCAD1, NACA, SPOCK3, ANK3, KYAT3, SH3PXD2A, ATP11C, CTNND1, NIPBL, G3BP1, CCDC120, RNF20, ASXL2, PSMD13,
BTF3, NCAPD2, HERC1, MAP1B, MAPK14, SLC25A5, FSAF1, IK, PIN1, DKFZP686D09174.1-001, EIF4G3, IGHMBP2, PNMA2, PLA2G4F, CUX1, PSMB7, ZMYND8, ZZZ3, OGFR, TSC1, CDK13, NCBP2, PSMA6, TUBA1C, TMPO,
ZNF572, SPAG9

Term: pronephros
1. The primordial kidney; a vestigial excretory structure or its rudiments developing in the embryo at four weeks, before the mesonephros. Although nonfunctional, its duct is later used by the mesonephros, which arises caudal to it. 2. The definitive excretory organ of primitive fishes.
Identifier: BTO:0001541
Parent terms: part of embryo
